Gene list: pulmonary artery endothelium
Species: Homo sapiens
Database: Harmonizome dataset TISSUES Text-mining Tissue Protein Expression Evidence Scores
Set type: tissue
Association: protein-tissue associations from automated text-mining of biomedical literature
Measurement: association by text-mining

Genes (279):
NOS3, BMPR2, KNG1, SOD2, ALB, CAT, SMAD9, ANG, EDN1, P2RY2, CAV1, NUS1, GNA14, ACE, SLC39A14, FN1, ICMT, CLCA4, FGF2, TNF, CLCA2, CASP3, WSB1, HSP90AA1, DECR1,
RAC3, RAC1, TRPC4, NPPA, CLCA1, OGG1, PRDX5, GUCY2C, NPR1, AKT1, SNRNP70, TXN, CDH5, PLA2G1B, APLN, ACOT7, SELE, CALM3, CALM2, CALM1, HOXD8, ICAM1, HOXD1, VEGFA, MYLK3,
UTS2, PLG, COL18A1, GCH1, CFTR, MAPK13, LPAR4, ADCY6, PLA2G5, VWF, PTGS1, PXN, GPR4, MPO, HOXD3, HOXD4, DSTN, PTGIR, MYOCD, VDAC2, CNGA2, DCTN2, LPCAT3, CAST, MIR100,
TIE1, PDE5A, CTNND1, LAMA5, ASS1, ACOT13, HMOX1, XDH, TAP1, ANXA5, SPR, HYAL1, TRPC1, MYLK, BLVRA, ID1, ANGPT1, PPARG, BCAM, ASPM, ERF, F8, GPX1, HTR1B, KRT75,
ACVRL1, VASP, NFATC3, MBTPS1, DDAH1, HNRNPU, LIPN, PLA2G4A, DCD, MIR21, PPP1R15A, ADCY2, ALOX5, JUN, ADM, NOX4, CTTN, BMP2, DNAH8, NHERF2, DNTT, F2R, ARHGAP35, CSAD, KCNMA1,
ARSB, TXNDC9, F2RL2, GPX5, CACNA1G, GPX4, IGLV2-8, SRC, PPP1R12A, RNH1, SLC6A4, LTA4H, PLD2, GDF2, SPHK2, SKIC2, CORO1B, RIN2, SPHK1, NOX5, BBX, TXNDC17, MARCKS, GIT2, NDUFC2,
SELP, RBPJL, XG, TGFB1, HBP1, DNASE1, CCL11, HTR7, NOX1, DAPK3, IQGAP1, CLIC4, USP1, BET1, RCN1, OAZ1, NAMPT, SEBOX, IL1B, CCDC34, MARCKSL1, PLA2G6, PRCP, HSPBP1, NOXA1,
PLAU, PTPRD, NOX3, PTPN12, MAPK14, GIT1, MAPK10, VCL, KCNJ2, DNM2, NFKBIA, RAP2B, RAB1B, SAR1A, ARF3, PTPN11, PTAFR, CCL26, CCL13, CYP11B2, PCDH8, ATP2A3, KAT5, CCL2, PSMC6,
GAPDH, CALD1, CCL27, G6PD, CXCL8, NR1I2, TGFBR1, IGFBP4, PLAT, RAMP2, NR0B2, CALCRL, LIG3, CCL24, THBD, NR1H4, EGR1, AIFM1, RBMS1, ACVR2A, SGPL1, NONO, ENDOG, CYP2J2, NFKBIB,
CASP8, CFL1, LGALS1, KLF2, CTSG, PARP1, ESRRA, IFNAR2, HDAC6, PTGIS, F3, ENTPD2, RDX, MAP3K5, MAP2K4, HMBS, GAS6, THBS1, SP3, PROCR, ATR, NR3C2, ELANE, FLNC, MCM8,
CXCR2, PDGFB, APLNR, ZHX2, RORA, MSN, MAP2K3, EDNRB, SMAD2, PYCR1, VDAC1, BCL2L1, AXL, BMPR1A, PRTN3, BDKRB1, TF, POU2F3, CDC42, EPO, PTPA, ITGB4, ECE1, HOXA1, ITGAM,
PTPN3, ARHGEF12, CDX1, ROCK2
